PMC9364862-41586 2022 5060 MOESM20 ESM.xlsx-DCs FLT3 ITGAX-gene FLT3
Homo sapiens, Enrichr library Rummagene kinases

Study: PMC9364862
Set type: gene sets mined from supplementary tables of open-access papers
Resource: https://rummagene.com/

Genes (275):
PLXDC2, CRYBG1, LILRB5, MBNL1, JAML, HTR7, CHST11, SH3KBP1, LILRA2, BID, MB, DTNA, HIPK2, SLC38A1, DCN, PTPRC, CYTIP, APAF1, FHL2, HIVEP3, KYNU, STK17B, HLA-DQB2, REV3L, EEIG2,
INPP5D, CKLF, DENND1B, STIM2, DGKD, LYST, CDCP1, TIMP1, CPVL, MSR1, PAK1, NCKAP5, S100Z, CPED1, IGSF21, MYH7, MAP3K20, DOCK5, MYO1D, MB21D2, MYO1F, PCNX1, FYN, HIP1, PRKCB,
MEF2C, STK38L, FLT3, FAM135A, HLA-DQA1, SLC4A7, IKZF1, UVRAG, ST18, PALM2AKAP2, PTPRE, CLEC10A, FMNL1, HLA-DQA2, ABHD2, MGP, FAM117B, CCSER1, RFTN1, TMPO, ALCAM, PLSCR1, MAP3K5, IPCEF1, PACS1,
DIAPH1, TIAM1, RCBTB2, ATP2B1, VASH1, RASA2, HGSNAT, HERPUD1, MYH9, PCNX2, ZNF804A, CREB5, B2M, PDE4A, ACTC1, SEMA4D, GPAT3, CDK14, LST1, IL17RA, CDK6, TMCC3, ZBTB46, SLC8A1, RAP1GAP2,
PID1, COTL1, CMIP, CAMK2D, MLIP, PALD1, IFNGR1, UST, CST3, AKNA, TMSB10, SH2B3, DOCK8, SIPA1L3, SORBS2, ATF7IP2, LYN, HDAC9, FGF12, HLA-DRB3, CASS4, ADAM19, TECRL, FPR1, TMSB4X,
IFNGR2, CRLF3, PTPN2, VCAN, KCNQ1, PSTPIP2, MYL2, MICAL2, RUNX1, GSN, HLA-DRA, ANKUB1, DOCK10, CYRIB, RUNX2, LAT2, OGFRL1, ACVR2A, LPAR6, CLEC7A, ALOX5, SULF2, IFNAR2, TMEM71, DAGLB,
LILRA3, NFAT5, TMTC2, FGD4, PTPN22, AHR, TMEM131L, CUX1, MEF2A, ITPR1, STK39, TMEM170B, ANKRD44, IL13RA1, RTN1, LILRB1, CD86, NIBAN1, ATP8B4, LILRA6, SLC12A6, SERPINB9, SORL1, TRERF1, IL15,
RAB11A, TBL1X, WDFY4, PRKCA, PICALM, LILRB2, USP53, JAZF1, HLA-DRB1, ENTPD1, TENM4, PIP4K2A, MS4A4A, SSH2, FPR2, NLRP1, ATAD2B, AOAH, PILRB, NFKBIZ, UTRN, STK4, RYR2, BCL2, ITGA4,
ETV6, HLA-DQB1, SYNE3, MOB3B, MAP2K1, ANK3, GPRIN3, MAML3, ZNF652, KLHL5, PLEKHO1, TNFRSF11A, SIPA1L1, MEIKIN, RAPGEF1, CSF3R, PLCB1, ADGRE5, HLA-DMA, PLEKHG1, CD93, PHC2, NEDD9, PHACTR2, PPARD,
JAK3, MALT1, TBC1D1, CDC42SE2, LPCAT2, SEL1L3, CSF1R, ADGRE2, ARHGAP31, DSE, SMAD3, POU2F2, LILRA1, ACTB, MARCHF1, ATP10A, ATP8B1, PDE3A, HLA-DMB, CD74, LRRK2, LCP1, TUBA1A, TTC39C, FPR3,
LILRA4, MS4A4E, TET2, IL1R2, CIITA, HLA-DRB5, CSF2RA, KCNK13, RESF1, CAMK1D, XYLT1, CEP85L, SLC41A2, VSIR, PHLPP1, TBL1Y, SYTL3, SPECC1, S100A6, RNF125, HLA-DRB4, ARHGAP15, AFF3, CTNNA3, ADAM28
